GO term: nucleus localization
Species: Caenorhabditis elegans
Database: Gene Ontology annotations
Description: Any process in which the nucleus is transported to, and/or maintained in, a specific location within the cell.
Identifier: GO:0051647
Synonyms: cell nucleus localization; establishment and maintenance of nucleus localization; localization of nucleus; nucleus localisation
Parent terms: is a organelle localization
Child terms with annotated genes: nuclear migration (38)
Aspect: biological process
Evidence codes: IMP mutant phenotype

Genes annotated directly (5):
- amph-1 (Amphiphysin): involved in, IMP PMID:26506308
- anc-1 (Calponin-homology (CH) domain-containing protein;KASH domain-containing protein;Nuclear anchorage protein 1): involved in, IMP PMID:26506308
- clip-1 (CAP-Gly domain-containing linker protein 1 homolog): involved in, IMP PMID:26506308
- spas-1 (Spastin homolog): involved in, IMP PMID:26506308
- zyg-12 (Zygote defective protein 12): involved in, IMP PMID:14697201

Further genes annotated to more specific terms (36):
arp-1, bicd-1, cyb-3, cyk-1, dhc-1, dlc-1, dnc-1, dnc-2, egal-1, F42C5.9, gpr-1, gpr-2, ifa-1, ifa-3, ifa-4, ifb-1, ifb-2, ifc-1, ifc-2, ifd-1, ifd-2, ifp-1, klc-2, lin-5, lis-1,
lmn-1, mua-6, nud-2, par-5, samp-1, spe-10, tac-1, unc-116, unc-83, unc-84, zen-4
